Organism: Homo sapiens
Source: Probes & Drugs

Targets (9):
- NR1I2 (nuclear receptor subfamily 1 group I member 2): biochemical pActivity 5.04
- PGR (progesterone receptor): biochemical pActivity 5.15
- SERPINA6 (serpin family A member 6): binding agent
- ADORA3 (adenosine A3 receptor): biochemical pActivity 5.38
- NR3C1 (nuclear receptor subfamily 3 group C member 1): agonist; biochemical pActivity 7.43; cellular pActivity 7.66; drug target
- REP: biochemical pActivity 5.36
- CNR1 (cannabinoid receptor 1): biochemical pActivity 4.92
- AR (androgen receptor): biochemical pActivity 5.58
- OPRK1 (opioid receptor kappa 1): biochemical pActivity 5.01

Compound: CICLESONIDE
